Phenotype: Elevated alkaline phosphatase of bone origin
Species: Homo sapiens
Database: Human Phenotype Ontology gene annotations
Description: An abnormally increased level of bone isoforms of alkaline phosphatase, tissue-nonspecific isozyme in the blood.
Identifier: HP:0010639
Synonyms: Elevated ALP of bone origin; Increased serum bone-specific alkaline phosphatase
Parent terms: is a Elevated tissue non-specific alkaline phosphatase

Genes with this phenotype in their diseases (13):
- ABCC6 (ATP binding cassette subfamily C member 6): Generalized arterial calcification of infancy (ORPHA:51608, occasional)
- CTNS (cystinosin, lysosomal cystine transporter): Juvenile nephropathic cystinosis (ORPHA:411634, occasional)
- CYP27B1 (cytochrome P450 family 27 subfamily B member 1): Hypocalcemic vitamin D-dependent rickets (ORPHA:289157, very frequent)
- CYP2R1 (cytochrome P450 family 2 subfamily R member 1): Hypocalcemic vitamin D-dependent rickets (ORPHA:289157, very frequent)
- DMP1 (dentin matrix acidic phosphoprotein 1): Autosomal recessive hypophosphatemic rickets (ORPHA:289176, very frequent)
- ENPP1 (ectonucleotide pyrophosphatase/phosphodiesterase 1): Autosomal recessive hypophosphatemic rickets (ORPHA:289176, very frequent); Generalized arterial calcification of infancy (ORPHA:51608, occasional)
- ESR1 (estrogen receptor 1): estrogen resistance syndrome (OMIM:615363, 1/1)
- NPR2 (natriuretic peptide receptor 2): tall stature-scoliosis-macrodactyly of the great toes syndrome (OMIM:615923, 1/1)
- NPR3 (natriuretic peptide receptor 3): Boudin-Mortier syndrome (OMIM:619543, 1/4)
- SLC34A1 (solute carrier family 34 member 1): Hereditary hypophosphatemic rickets with hypercalciuria (ORPHA:157215, very frequent)
- SLC34A3 (solute carrier family 34 member 3): Hereditary hypophosphatemic rickets with hypercalciuria (ORPHA:157215, very frequent)
- VCP (valosin containing protein): inclusion body myopathy with Paget disease of bone and frontotemporal dementia type 1 (OMIM:167320)
- VMA22 (vacuolar ATPase assembly factor VMA22): CCDC115-CDG (OMIM:616828, 5/5)
